microRNA set: HTATSF1
Species: Homo sapiens
Database: miEAA, miRTarBase mature

microRNAs (1):
hsa-miR-877-3p
